positive regulation of circadian rhythm
Homo sapiens, Harmonizome dataset GO Biological Process Annotations 2015

Any process that activates or increases the frequency, rate or extent of a circadian rhythm behavior. (Gene Ontology, GO_0042753)

Link: http://amigo.geneontology.org/amigo/term/GO:0042753
Set type: biological process

Genes (16):
UTS2 NPY2R NLGN1 GHRH THRAP3 RORC RORA NKX2-1 BMAL2 FBXW11 CRH BMAL1 ALB GHRL BTRC UTS2R
